heart (part 3 of 4)
Rattus norvegicus, TISSUES (Jensen lab), experiments channel; confidence from 1 to 5

1: A hollow muscular organ of vertebrate animals that by its rhythmic contraction acts as a force pump maintaining the circulation of the blood. 2: A structure in an invertebrate animal functionally analogous to the vertebrate heart.

Identifier: BTO:0000562
Parent terms: part of cardiovascular system
Child terms with annotated genes: heart ventricle (7103); atrium (7155); endothelial cell (2848)
Aspect: BrendaTissueOBO
Further genes annotated only to more specific terms: 905

Genes annotated directly: confidence 0, BodyMap; MIT, continued:
Tmem62, Tmem67, Tmem74b, Tmem86b, Tmsb15b2, Tmtc2, Tnfaip6, Tnfrsf11b, Tnfrsf14, Tnfrsf19, Tnnc2, Tnni2, Tnnt1, Togaram2, Topbp1, Tox, Tpk1, Traf1, Traf3ip3, Trank1, Trarg1, Trim13, Trim17, Trim59, Triqk,
Trmo, Trmt11, Trmt13, Trmt44, Trpc3, Trpv2, Trub1, Tspan32, Tspan33, Tspy26, Tspyl4, Tspyl5, Tstd1, Ttc21b, Ttll5, Ttpal, Ttyh1, Tubb3, Tuft1, Txk, Ubash3b, Ubxn2b, Ubxn7, Ubxn8, Uchl1,
Uhrf1, Upk1b, Upk3b, Urb1, Urb2, Usf3, Usp12, Usp37, Usp42, Ust, Utp20, Uvssa, Vav1, Vav3, Vcam1, Vgll3, Vrk2, Vsnl1, Vxn, Wdcp, Wdfy4, Wdhd1, Wdr19, Wdr4, Wdr47,
Wdr5b, Wdr76, Wdr89, Wdr90, Wfdc2, Wfikkn1, Wnt2b, Wwc1, Wwox, Xk, Xkr6, Xpa, Xrcc3, Xylb, Ybey, Zap70, Zbed4, Zbtb24, Zbtb25, Zbtb26, Zbtb3, Zbtb34, Zbtb39, Zbtb40, Zbtb49,
Zc3hav1l, Zdhhc14, Zfhx3, Zfp12, Zfp128, Zfp169, Zfp174, Zfp182, Zfp189, Zfp2, Zfp239, Zfp273l-ps1, Zfp28, Zfp280c, Zfp287, Zfp300, Zfp316, Zfp318, Zfp324, Zfp329, Zfp347, Zfp35, Zfp354c, Zfp367, Zfp382,
Zfp385d, Zfp39, Zfp398, Zfp40, Zfp41, Zfp418, Zfp438, Zfp449, Zfp455, Zfp455l1, Zfp458, Zfp462, Zfp472, Zfp516, Zfp518b, Zfp51l1, Zfp52, Zfp53, Zfp536, Zfp560, Zfp563, Zfp597, Zfp605l1, Zfp617, Zfp618,
Zfp658, Zfp667, Zfp668, Zfp688, Zfp696, Zfp708, Zfp709, Zfp719, Zfp764, Zfp764l1, Zfp78, Zfp780b, Zfp780b-ps1, Zfp839, Zfp866, Zfp867, Zfp872, Zfp873, Zfp9, Zfp9-2, Zfp949, Zfp956, Zfp964, Zkscan7, Zmat3,
Zmynd10, Znf431l4, Znf780b, Znf846, Zng1a, Zranb3, Zscan2, Zscan22, Zswim5, Zswim6, Zwilch

Genes annotated directly: confidence 0, MIT (1487):
Rab38, Ccdc122, Mgarp, Ndc80, Zfp853, Cryba4, Ube2t, Nr2f1, Rn50_13_0839.5, Susd4, Rtp3, Sh3rf2, Ydjc, Raver2, Ssc4d, Tbx10, Ttc8, Klk1, Tmem202, D4A290_RAT, F1M706_RAT, Rasgef1c, D3ZSH6_RAT, Dpysl4, D3ZEN2_RAT,
Akr7a3, Fbxo41, Clcnkb, Agr2, Orai2, Cenpe, Col7a1, Pcgf6, Apod, Tbc1d2, Fbxl7, Sass6, Pdzk1ip1, Ttll11, Tbx19, Klrg2, Kntc1, Hic1, Gtf2ird1, Foxl3, Grap2, Tasl, Igsf9b, LOC100364509, Col17a1,
Pgf, Calhm6, LOC362863, Eef1akmt3, Tmem200c, Ccdc30, Bub1b, D3ZUD1_RAT, Gng8, A630001G21Rikl, Mgat3, Sack1d, Efna2, Pheta2, Raet1ll1, C3h9orf50, Pcdhb5, Tubg2, Clec2l, Cdc6, Sarm1, Ly6h, LOC297756, Tnfaip8l3, Rp1l1,
Fbxw10, Fzd9, Nanos3, Slamf6, Nmb, Smpd5, 9330159F19Rikl, Sh2d2a, Sox8, Klc3, Tpsab1, D3ZVH2_RAT, Nphp4, Slc41a2, Lmx1b, Gad1, F1LTW8_RAT, Sgsm1, Armc7, Smco2, Pomc, Mrpl41l1, Zcchc12, Btla, F1M8C7_RAT,
E2f7, Ubxn10, Samd10, Igsf11, Dppa4, D4A6B9_RAT, Pcdhb16, Kif21b, Dgcr2, Cpa6, Dsn1, Klk14, Lgals7, M0R8J8_RAT, Arc, Minar2, D4A0S2_RAT, Negr1, LOC100362384, Bmx, Diaph3, E9PTN6_RAT, Sdk2, Arhgef4, Cyp4f1,
Galnt17, Tdp1, Zmynd15, F1M4G6_RAT, Catsper2, Fbxl16, Lef1, D3ZMY4_RAT, Linc00176, Adra2b, Add2, Cd72, Tmem255a, Gpr135, Hsd17b1, Etnk2, Znf454, Usp49, Glis1, Pamr1, Kif5c, St14, Scnn1a, Ceacam18, Nxpe2,
C8h19orf38, Hr, Depdc7, Maneal, Rnf39, Fgf11, Sema5b, Chst11, Gtf2a1l, D4A7Z2_RAT, Kirrel3, Scube2, Rnf208, Anln, Gpr132, Syt8, Lpal2, Dmp1, Sbsn, Agmo, Elfn2, Vmo1, Dagla, Alox12, D4AD70_RAT,
Mttp, Caskin1, Mslnl, Gata3, Brca2, Sack1b, Col24a1, Tafa2, Ebf4, Kcnip3, Saxo4, Misp, Zfp385b, Bricd5, Pcdhb13, Lrrc4c, Pde10a, Capn6, G2, Trim69, Trim62, Il18r1, Tmem132d, Nr4a2, Radil,
Hipk4, Ccdc68, Rhov, Egr2, Ripply3, Fa2h, Cacnb1, Arhgap8, Abcg4, Hbq1b, Ccdc158, Lrp8, Abcc10, Cx3cr1, Hoxb7, F1LPW6_RAT, Rspo4, Ccnjl, Ubxn11, Slc38a5, Espl1, Pianp, Plppr2, Cpeb1, Zfp69,
D3ZKG6_RAT, Dtx1, Tceal3, Urah, Mybl2, C3h20orf144, Tubb2b, Tmem138, Fbxo5, Cimap1c, Bco2, Rn50_X_0635.2, Ggt7, F1M825_RAT, Cxcr3, Akr1c3, Zfp583, Cck, Dctd, Marchf11, Cdc45, Ngef, Aph1b, Med12l, Mstn,
Marchf1, Ly6g5b, Cyp46a1, Slc26a3, D4A9Q3_RAT, Ntsr2, Lag3, Krt76, Cby3, Ctxn1, Lin7b, Ano2, Rab6b, Ccnf, Ttll9, Krt18, Tnfsf13b, Fam216b, Mcpt10, Ggn, Megf6, Dscc1, Rpl38-ps3, F1M2Q3_RAT, Slco2a1,
F1M0K6_RAT, LOC102547954, A0A0H2UHT7_RAT, Chadl, Gsdme, Fam110a, Fam229a, Cgn, Cdkl1, Lrrn2, Mypop, Rnf43, Cd101, Ncaph, Gli1, Osm, Sdhaf1, Kif18b, Aim2, Tmem240, Mob3b, Ccl27, Tmem107, Gng13, Ephb1,
Sh2d1b, D3ZQ54_RAT, Reep2, Prss36, Nlgn3, Hmgcll1, Oaz3, Chrdl2, Wnt9a, Chchd2l3, Mc4r, Epb42, Adamts17, Alg8, Gper1, Rbm12b, Tnfsf9, Snph, Prdm9, Ca9, Col11a2, Cimip7, Fabp12, Efhc1, Chrnb1,
Cxcl14, Sox2, Zbp1, Zfp503, Mroh8, Dipk1c, Slc1a7, Runx1, Rbfox3, Tmco3-2, Cgref1, Rab33a, Camkmt, Rplp2l3, Ankrd34a, Kcnip4, Batf, Ankmy1, Arid3a, Nptxr, Phf19, Prdm1, Ckap2l, Ptprn, Eps8l2,
Klrg1, Ly6cl1, Tcp11x2, Ntrk3, Zfp37-ps1, Il1rl1, Qprt, Cage1, Prr11, Pop1, C19h16orf46, Islr2, Mr1, Klf1, Tlr12, Cd3e, Stk32c, Kank4, Slc28a1, Kcnd1, Hapln3, Spib, A0A096MJR3_RAT, Baiap3, Srms,
Fjx1, Tmprss5, Enox1, Crocc, Kel, Kif2c, Tlr5, Plk1, Wfikkn2, Hspa1a, E2f8, Slc39a5, Nek2, Adra2c, Drd4, Septin3, Ccdc146, Camk2n2, Birc5, Plk4, Tmem220, Styxl1, Mtcl1, Rsph9, Twist2,
Iqgap3, Fkbp6, Kcp, Cbs, Lst1, C3h11orf91, Cd200r1l, Kcne5, Cyp39a1, Ephb2, D3ZRS6_RAT, Sall1, Abcg2, Kcne4, Cgas, F1M923_RAT, Zfand4, Ajap1, Slc12a8, Fcgr3a, Scimp, Krt12, Tmem26, Sla2, Tmem273,
Meox1, Tmem150b, Tssk1b, Rubcnl, Arl5c, Ano4, Nmrk1, Arsi, Cma1, Ltk, Acmsd, Adgrg3, Zfhx2, Cd19, Prr16, Duox1, P2rx6, Mpv17l, Krt72, Kif5a, Nrn1, Pard6a, Slc38a4, Trim36, Dusp13b,
Cpn1, Cd79a, Cxcl1, Slc9a5, Slc37a2, Dnmt3b, Myh9-2, Tpx2, F1LWH4_RAT, Khk, Ppil6, Trem1, Rdh16, Cacng4, Cfap45, Bmal2, Klhdc9, Ripply2, Fam3d, Adamts3, Nxpe5, M0R8S7_RAT, Cyp2ab1, Hoxb4, Knstrn,
Ints1, Pcdhb9, Atn1, Igflr1, Cenpf, Sema4f, Mcm8, Gp9, Apba1, Kcne2, Tmem156, Prss39, Mafa, Cyp2s1, Foxm1, Tnfrsf18, Dhfr, Cdca7, Hemgn, Recql4, Musk, Dok3, Ccdc88b, Ankrd45, Apobec3,
Srgap1, Ece2, Fam163a, Spats1, Dlx5, Smim24, M0R7P6_RAT, Ephb3, Mms22l, Spata1, Emid1, Plg, F1LYR7_RAT, Fam181b, Def6, Kif7, Ect2, Morn3, Gins3, Gpr88, Rnf227, Gpr176, Fancb, Pcdhb7, Srcin1,
Arxes2, Nova1, Rep15, Pgap6, Matn4, Duoxa1, Nxph3, Palb2, Fcrla, Tmem89, Ms4a1, Gnal, Gal3st4, Arhgap33, Mamdc4, Golga7b, Mcpt1, Tle6, Krt77, Zfp13, Sez6, Gas2l3, Bspry, Fmo6, Ftl1l2,
H2ac21, Npb, D3ZJY5_RAT, Cox6b2, F7ETL6_RAT, Galnt12, Nrgn, Sgo2, Dus4l, Capn12, Pla2g2c, Gprc5a, Myl10, Tigd5, Mycl, F1M8Z3_RAT, Grhl3, Ppp1r2l1, Marchf10, M0R566_RAT, Hsd17b14, Trpm2, Lcn12, Gls2, Pgk1l1,
Faxc, Fignl1, Megf10, Gas2, Tmem167b-ps1, Ankrd55, Hsd17b13, Gcnt7, Slit2, Cenpo, Zim1, Slc16a5, M0RA79_RAT, LOC120099854, D4AEJ1_RAT, Ndufb11b, F1M4C7_RAT, Tdrd1, Kcnk13, Cdk5r1, Tmprss12, Pde8b, Zfp57, Chrd, Nyap1,
Elovl4, Sall4, Fam222a, Hoga1, Adcy2, Cmah, M0R5T8_RAT, Tmem61, Mef2b, Gpr137c, Rab19, Tsacc, Aspm, C13h2orf76, Hpgd, Ntm, Hrob, Prrt4, Etv4, Rab36, Ccl22, F1LZ11_RAT, Cldn22, Rbm46, Trim14,
Gdf15, Tm6sf2, Ccr8, Sgsh, Sult6b2, Clec5a, Abhd3, Nxnl1, Ibsp, Rad51c, Pkmyt1, Lrrc56, Prr7, Pole3-ps3, C10h16orf89, Trpv4, Adam8, Riiad1, Tha1, Trmt9b, Arhgef19, Gtse1, Mboat1, LOC100911361, Sele,
Ckap2, Inhba, Guca1b, Npw, Atp7b, Fcrl6, Tdrp, Cnga4, D3ZHU9_RAT, Pipox, Pcdhb3, Trpc6, Ccdc138, Rtn4rl2, Hes7, C20h10orf105, Rbpjl, Tbx6, D3ZDE9_RAT, Nuf2, Faim, Nkd1, Snorc, Rabif, Nkain4,
Foxp3, C1h10orf90, Ascl2, Adgrb2, Nr1i2, Tubb1, Prr22, D4AE10_RAT, Krt4, Tubb4a, Syt17, Ctrl, Wnt9b, Rps12l4, Nlrp10, Il23a, Atp8b5, Rplp2, Hdc, 1700092M07Rik, Slc25a27, Magee1, Sipa1l3, Rhbdl1, Ly6g6c,
Habp2, Frrs1l, Tmeff1, D3ZQW7_RAT, Dclk3, Timeless, Phyhipl, Iqsec3, Faap24, Sirpal1, Hlf, Gmnn, Chchd2, Cfap69, Aspdh, Mcub, Npy1r, Pik3r5, Col28a1, Snai2, Cdhr1, Slc15a2, Dio2, Tmem45a, Pglyrp1,
Acat2l1, Mat1a, Dbh, Tmem266, Hist3h2ba, Plb1, Kbtbd11, Suv39h2, Eef2kmt, Pafah1b3, Prrt2, Mogat2, Kcne1, Ntf4, Ube3d, Cthrc1, Cfap184, Ly6g6e, Hmga1l1, Lpcat4, Slc46a1, F1M3Y3_RAT, Dmkn, Sez6l2, Ccsap,
Kcnab2, Frmpd1, Syngr4, Ttc12, Rgs7, Tprn, Ptx3, Pimreg, Crb3, Dbil5, Slc49a3, Krtcap3, Tmem229a, Adh7, Il17re, Hoxb6, Slc6a15, Rps17l3, Slc8a2, Cdh15, Evpl, Edn1, Mzb1, Igfbpl1, Gnat2,
D3ZFK7_RAT, Qtrt1, Dnd1, Kash5, F1LVW2_RAT, Lpar4, Cdca2, Cd180, Zfp365, C3h20orf96, Slc35g2, Nfe2, Tceal5, D3ZWL0_RAT, Catip, Tmem215, Nsg2, Ell3, C1qtnf12, Zc3h12d, Spc25, Ercc4, Gli2, Ntng1, Dnase1l3,
Mogat1, Acr, F1M6L8_RAT, Lrrc52, Lpcat2, Fgf21, RGD1561143, Lgi3, Arhgef16, Cenpk, Dmtn, Rpl36al1, Vipr2, C1h11orf86, Hykk, Mkrn3, Krt24, Prkar1b, Reep6, Rexo5, Tdrkh, M0RDL2_RAT, Cimap1b, Map3k21, Orm1,
Hs6st2, Gramd2a, Tube1, Tdh, Naa11, Enho, Tmem178a, Dpy19l3, Fbxl21, Homez, Gabrr2, Unc5c, Pitpnm3, Wnt3, Scube1, Xkr5, Wnk4, Ephb6, Lmo1, Zfp879, Cfap53, Cd8b, Ankrd13d, Asf1b, Ly6g6d,
Zfp575, Cdkl2, Syngap1, Bdkrb2, Htr1b, Atp6v1c2, Slain1, Nrip3, Chtf18, Rnf157, Ypel1, Themis2, Fgfr4, Fmo4, LOC100910336, Tpi1, Plekhh1, Kif20b, Kcnmb2, Csf3r, Alkal2, D3ZEI0_RAT, Dnmt3l, M0RC23_RAT, Ly6g6f,
D3ZMU9_RAT, Dlk1, Chac1, Rad51, Depdc1b, Optc, Spag5, Catsperd, Nfkbid, Melk, Mt2-ps1, B3gat1, Diras2, Amph, Snrpd2l, Rn50_X_0635.3, Aifm3, Rad54l, Pex5, Pcdhb4, Spata2L, D3ZTK5_RAT, Gins1, C1qtnf4, Prx,
Ptpru, Nr4a3, Tlr9, D3ZUD7_RAT, Celsr2, Plk3, Snai3, Pnmt, Arhgap22, Uqcc1-ps1, Oasl, Prima1, Slc17a9, Lins1, D4ADN7_RAT, Tas1r1, Arhgap19, Slc25a43, B3gnt7, Brsk1, F2rl2, D3ZT78_RAT, Trerf1, Zdhhc15, C5h6orf163,
Ms4a6c, Foxd2, RT1-DOb, Dact2, Kcnc3, Pttg1, Gpr68, Zfp296, Spata31f1, Cd6, Bcl2l15, Prr15l, Apom, Neil2, Kics2, D4AE42_RAT, Alpg, Cpne9, Ube2q2l, M0R5Z8_RAT, Sack1h, Sel1l3, Ttll3, Mcemp1, 9030612E09Rikl,
Slc2a7, M0RCS3_RAT, Bik, Epor, Pkp1, Sdcbp2, Shroom2, Palm3, Edn2, Tgif2, Samd3, Slc17a5, Slc2a10, Gjc2, Ssuh2, Peli3, Mcph1, Tmem14a-2, Opn3, Lca5, Tmie, Pask, Phf21b, Cldn11, Ccl17,
Matcap1, Chaf1b, Pkib, Tmem81, Peg12, Pcdhb11, Tonsl, Vangl2, Diablol1, Itga2b, Aldh1l2, Tnfrsf4, Znf354b, Capn9, Zpbp2, Hoxb2, Fcgbp, A0A0G2JZE1_RAT, Adgrg2, Slpi-ps1, Drc4, Lrrc51, C1h10orf143, Gpr37, Ch25h,
Fam3b, Sox5, Tmem121, E2f2, Nudt17, Naf1, Slc23a4, A4galt, Syt6, Sox15, Qrich2, D3ZV29_RAT, Scn3a, Rnf180, Tmem158, Rlim, F1M7Z4_RAT, Cpz, Cd22, Cdca3, Zfp786, Cd109, Bnc2, D3ZLH9_RAT, Cd300c2,
Rapgefl1, Psrc1, ENSRNOP00000057378, Zmiz2, Cdhr5, Hap1, Pim2, C130050O18Rikl, Cntrob, S1pr4, Slc27a3, Cdca8, Panx1, Osr2, Ogdhl, Kcne3, Rpl36al-ps5, Rps17l1, Ankrd29-2, Ubap1l, Prr5l, Klk12, Prr15, Agbl4, Cep41,
Pole2, Mzf1, Cfap300, Tigd3, Il12rb1, Sfn, C2cd4d, Map3k13, Pde1b, Tmem37, LOC690826, Ctsll3, Ska1, Pax5, Adamts13, Il27ra, Nxph4, Bahcc1, Smpdl3b, S1pr5, Nrg1, D3ZB50_RAT, D3ZPN7_RAT, Rps19l1, Olr59,
P2rx1, Rps29-ps15, Mthfd2l, Sprn, Hjurp, Has1, Slc10a5, Anks6, Adtrp, Duoxa2, Chst3, Rpl19l1, Il20rb, Sypl2, Tac3, Wasf3, Itga11, Tnk1, Chrne, Fosb, Dennd2d, D3ZWV2_RAT, Asns, Klf5, Kl,
Prss12, Cadm4, Tmem132e, Lrfn3, Erich4, Rpl23al1, Dpep3, Fam167a, Tmem198, Pus7l, Nat8l, Syt5, Cpne7, D3ZUF0_RAT, Ccer2, Mfsd4b3, Prelid3a, Col13a1, Trip13, Map3k9, Nherf4, Btc, D3ZM33_RAT, Cd151-2, Amy1,
Igf2bp2, Cenpm, Mcpt1l4, Atp5pb, Map9, Trib3, D3ZG03_RAT, Rn50_5_0825.2, C2h5orf34, Lonrf3, Mnd1, Gsto2, Cbarp, Fscn3, Nectin1, Adora2b, Fbxl18, Lhx6, St8sia5, Adamts14, Rhoxf5, P2ry10b, RT1-Db2, Pfkfb4, Lin9,
Fam163b, Vps37d, Myc, Clec4a2, Cdt1, Lyc2, Slc6a9, Gspt2, Xrcc2, D4A3A5_RAT, Tcam1, D3ZV50_RAT, Cdh16, Tbx1, Lrrd1, Cadm2, Slc6a7, Rn50_X_0713.5, Cfap52, M0R4I3_RAT, Wif1, D3ZEK2_RAT, Spsb2, Prdm6, Tnfrsf11a,
Kcna7, Armcx1, M0R5F0_RAT, D3ZAS1_RAT, Ggnbp1, RT1-M4, Rundc3a, Olah, C2h3orf80, Rtn4r, Dkk2, Tox2, Fcnb, Pbk, D4A4G9_RAT, Robo2, C5ar2, Nat2, Cth, Fchsd1, F1LUI2_RAT, Hhipl1, S100a3, Dpf1, Tmem108,
F1M990_RAT, Cdc7, Enkd1, LOC102555453, Sytl1, Aldh3b1, Icos, Fbxo15, Mok, Syngr3, Batf2, Sit1, Lingo1, Hhat, Usp35, Igf2bp3, Cenpw, Clmn, Clcf1, Cenpt, Cntn2, Map3k1, Kcnmb1, Ephx3, Agbl3,
Tshz3, E2f1, Lax1, Clxn, Samd11, Kiaa1107, Cyp2d1, Enox2, 1700001E04Rikl, Exoc3l2, Ikzf4, Ift22, Fbxo17, Tgm1, Igh-6, Ccdc3, Foxc2, Trpc2, Chrdl1, Carmil2, Tgfbr3l, Mtf1, Serp2, Ptgdr, D4A6W6_RAT,
Myo7a, Efna4, Mefv, Spata20, Gap43, Pla2g2f, Tmem35a, Sct, F1M6C2_RAT, B3galt4, Bfsp1, Slx4ip, Ca6, Hsd17b7, Gpr65, Unc13a, Epn3, Pard6b, Lrrc24, Hoxb3, Mfsd6l, Pcdhb2, Cpne6, Ctrc, C10h17orf100,
Fam184a, Cxcr2, Stx1a, Klhdc8a, Cimip5, Slc6a4, Cyp4f37, Spata46, Hivep3, Tmem63c, Ddx25, Il2ra, Rn50_X_0713.4, Zfp473, D3ZQH7_RAT, Avpr1a, D3ZAE4_RAT, Chrnd, Slc16a3, Mapk11, Lipg, Synpr, Cfap100, Gfra4, Ccl3,
Sostdc1, Tmprss9, Ppp1r1b, Vwa2, Slc24a4, Susd3, Batf3, Pnma8b, Spint1, Fam180a, Tpbgl, Scn2b, Nat8f5, Spock1, Spag8, Usp27x, Fam131b, D4ACX1_RAT, Fam178b, Hmgn5b, St8sia1, Cd27, Shbg, Pilrb-ps1, Zfp862,
Fst, Slc67a2, Kif4a, F1LXU1_RAT, Fanci, Testin, Myrf, Egfl6, M0R5K9_RAT, Cdhr2, Hapstr2, Thsd7a, Nmnat2, Wdr27, Iqck, Tspan1, Pole, Siglece, Cfap251, Fbxw9, Itk, Zfp112, Hif3a, C20h21orf58, Aqp11,
Klhl36, Mex3b, Kcnk5, Cdh24, Pex19, 4930596D02Rikl2, Pou2af1, Olfm1, Kif17, Zglp1, Prnd, Nsl1, Zbtb7c, C17h6orf52, Ccdc120, M0R8M1_RAT, Ddx21-ps1, Cd300lf, Adgrg5, Rasl10b, Slc60a2a, Mdga1, D3ZS22_RAT, Spdl1, F1LUU5_RAT,
Crabp1, Ptpn5, Ttk, Sox10, C15h8orf58, Tmem231, Rflna, Ccdc34, Aard, Notum, Cep72, Msi1, Myrfl, Pla2r1, Gpr19, D3ZPU6_RAT, Cetn4, Treml1, Slc7a15, Egr3, Tmem35b, Rn50_13_0899.1, Rinl, Ccr7, D4A3P7_RAT,
Fpr3, Mdfi, Hsp90aa1-ps17, rCG_33321, Itgb6, C8h3orf62, Slc26a8, Fut4, Rnft2, Crmp1, Morn2, Traip, Ffar2, Fcho1, Slc26a9, Dmrta2, Tlx1, Map3k7, Ankrd2, Zfp90, Slc39a11, Pcsk4, Cbx2, D3ZGS7_RAT, Samd14,
D4ADM5_RAT, Slc45a3, Glod5, RT1-DOa, Mst1, Gnas, Lrch2, Cep55, Zfp707, Slc35g1, Catsper4, Krt80, Rimbp3, Slc4a11, Col20a1, Rps8l1, Enkur, Plpp2, Ankle1, F1M3N3_RAT, Ntsr1, Igsf9, Psat1, Krt1, Pcdhb12,
Trim58, Kif23, Akap5, Jchain, Ghrhr, P2ry10, Tifab, Gpr162, D3ZAK6_RAT, Cela3b, Fam114a1l1, Eomes, LOC108351703, Kcnn4, Sh2b2, Spmip6, Hist1h2af, Grin2d, Foxf1, Usp43, Sphk1, Ephx4, Rab11fip4, Mia, Ca13,
Fhdc1, Dhcr7, Klhl35, Cass4, Tulp2, Hepacam, Rasgrp4, Oas2, Sorcs2, Epb41l3, D3ZZH2_RAT, Cnr2

Genes annotated directly: confidence 0, BodyMap (278):
Myo7b Rab39a D3ZN57_RAT Chad M0RAJ0_RAT Akr1b7 Pigm Hiat1-ps1 Phykpl Rttn D4A201_RAT Tfcp2l1 Gltpd2 LOC500877 Mab21l1 Spaca5 Slc10a1 Mepce LOC317588 Tmem79 Dnajb13 Fat3 Zfp136 Atp1b4 M0R5W5_RAT
M0R6A8_RAT rCG_63658 Sv2c Rsl1d1 Ubald1 Rbm12 LOC499573 Nxpe5l1 Akr1d1 Itih4 Pram1 Scube3 Nphs2 Cldn20 Clec3a Adam11 Coa8 Ifitm5 Fabp1 Htr2b Nefl Adam1b F1LZY4_RAT Pcdhga5 D3ZLR0_RAT
Polr2i Agbl4-2 Q6QI52_RAT Masp2 LOC499565 Zfp420 Ikzf2 Styk1 Rpl19l4 Spata9 Myo5c Plxnc1 Angptl7 Zfp605 Lilrb3 D3ZCH5_RAT Slc26a1 Atad5 2010315B03Rikl Cyp21a1 Slc24a5 Zfp14 Abca5 D3Z7Y4_RAT Smad9
Tektip1 Cysltr1 Fam32al1 F1LVL9_RAT rCG_42402 M0R6S6_RAT Dkk4 Il12rb2 Chic1 Fras1 Tas2r121 Flrt1 Vom2r52l1 LOC102546963 H2bc1 Ube2d2b Tas2r120 LOC103695172 Exd1 Dcdc2b Proca1 Klkb1 Actbl2 LOC100910497 Gc
LOC685406 Slc7a12 LOC100363289 Kcnk6 M0RDE0_RAT Dcp2 LOC100363193 Natd1 Fndc7 Brd2 Clec2d2l3 C19h19orf67 Best1 Kng1 LOC108349258 Slamf7 Ssx1 Nhp2 C4h12orf71 Apoc3 Ccdc175 Naip6 Ceacam9 LOC100363112 D4A422_RAT
M0R8M4_RAT Acsm5 Hist1h2ah Rnf32 M0R4I5_RAT Lrrc7 Tprkb-2 Nme5 ENSRNOP00000066610 Kctd4 D4ABQ2_RAT Gng11 LOC684762-3 Angptl8 F1M861_RAT LOC685391 Apoh F1M538_RAT Gcm2 Adgb Epyc Zfp791 Polr2h Zfp280b E9PSU5_RAT
D4A883_RAT Tmem253 Zfp566 D4A0J6_RAT M0RDJ9_RAT Phf8l Hsd17b6 Rassf6 Ankrd61 Tub LOC500350 Ccbe1 D3Z942_RAT Zfp709l1 Tpd52l3 Sgo1 Mip Pdzk1 Serpinc1 M0R9Y9_RAT Pgap1 Nrk Lrrtm3 Commd5 Cideb
Cplane1 Zgrf1 M0RD73_RAT Rfx3 Gzmc-2 Slc18a2 F1LXA1_RAT Mmp24 D3ZD02_RAT Ccdc18 D3ZLM1_RAT Cd99l4 Ttc21a LOC502176 LOC500948 Cfap157 D4A829_RAT Elovl6 Rwdd2a Uchl3 Vma21 Timd2 Cidec Gatd1 Tshb
Cd226 B4gat1 Omg Slc2a3 Wfdc11 LOC684762-2 Glyat Aadacl4fm2 rCG_63365 D4ADP8_RAT Rab15 F1LX92_RAT Dear Itih3 Tgm4 Myh1 Angptl3 Ccdc39 Nsun4 Plcxd3 Gpr21 Ucn Grin3b Smco1 Vps37c
Cfap126 Actn3 Plin1 Dppa3 H2aj Cxcl17 Rnf225 Gbp3 Vcf2 C4h12orf60 Spmip1 Cep295nl F1M034_RAT Sftpc Hpx Coch Rps27a-ps28 Tmigd1 Slc16a4 F1LU15_RAT Da2-19 Rgs13 Pvalb Ccdc15 Pdzd9
Setl2 Slco1b2 M0R581_RAT Chl1 D3ZS15_RAT ENSRNOP00000056277 Phka2 Lctl F7F730_RAT Lhfpl5 Pde1c Cabyr Prkg2 Krt222 Ankrd63 Ptger1 Ccr1l1 Ratnp-3b Rn50_20_0464.2 Insyn2a Ca5a Gsdma Gsta2 Pp2d1 F1M1J6_RAT
Tspan4 M0RAB1_RAT Wee2

Genes annotated directly: confidence 3, BodyMap; MIT (29):
- Aco2 (aconitase 2)
- Atp5mc3 (ATP synthase membrane subunit c locus 3)
- Atp5me (ATP synthase membrane subunit e)
- Atp5mf (ATP synthase membrane subunit f)
- Atp5mg (ATP synthase membrane subunit G)
- Cox7c (cytochrome c oxidase subunit 7C)
- Gsn (gelsolin)
- Hba1
- mt-Nd3 (NADH dehydrogenase 3, mitochondrial)
- mt-Nd4l (NADH dehdrogenase 4L, mitochondrial)
- Mybpc3 (myosin binding protein C3)
- Myoz2 (myozenin 2)
- Ndufa13 (NADH:ubiquinone oxidoreductase subunit A13)
- Ndufb7 (NADH:ubiquinone oxidoreductase subunit B7)
- Phyh (phytanoyl-CoA 2-hydroxylase)
- Pink1 (PTEN induced kinase 1)
- Rpl41 (ribosomal protein L41)
- Rps27 (ribosomal protein S27)
- Rps29 (ribosomal protein S29)
- Sdhb (succinate dehydrogenase complex iron sulfur subunit B)
- Serf2 (small EDRK-rich factor 2)
- Sparc (secreted protein acidic and cysteine rich)
- Tmsb4x (thymosin beta 4, X-linked)
- Tnnc1 (troponin C1, slow skeletal and cardiac type)
- Tpt1 (tumor protein, translationally-controlled 1)
- Uba52 (ubiquitin A-52 residue ribosomal protein fusion product 1)
- Uqcr11 (ubiquinol-cytochrome c reductase, complex III subunit XI)
- Uqcrc1 (ubiquinol-cytochrome c reductase core protein 1)
- Uqcrh (ubiquinol-cytochrome c reductase hinge protein)

Genes annotated directly: confidence 2, Array; BodyMap | confidence 1, MIT (34):
Camk2d, Sorbs2, Coq3, Mims1, Cd48, Ppp2r5a, Sub1, Rabggtb, Gfm1, Ppp2r3a, Ppm1a, C17h5orf24, Ces1d, Amd1, Pja2, Svil, G0s2, Ncoa4, Klhl41, Mat2a, Lypla1, Pcmtd1, Psme2, Gabarapl2, Parp1,
Zranb2, Tcp11l2, Xdh, Zfand6, Abcd3, Higd1a, Pdp1, Lum, Hsd17b4

Genes annotated directly: confidence 1, Array; BodyMap; 1 more (217):
Ube2g2, Slc11a2, Ptpn3, Pllp, Aldh5a1, Exoc3, Hras, Sh2b3, Ca4, RT1-S3, Ezr, Ppp6c, Pde2a, Akap8, Dmac2, Clpb, Nr1d2, Mipep, Ppt2, Tfrc, Trappc6b, Rnaseh2a, Kcnj8, Dmac2l, Dgat1,
Syngr1, Pola2, Bdh1, Man1a1, Apba3, Dgcr6, Ppid, Scn7a, Cby1, B4galt6, Sts, Slfn5, Ak4, Map1b, Mapkapk3, Dock9, Thra, Nbl1, Taf6, Psmb9, Mx2, Ggh, Cacnb2, Ppip5k2, Tmem205,
Igbp1, Coro1a, Gstm1, Hsf1, Mapk12, Gsk3a, Polr3a, Inpp4a, Tns2, Lysmd4, Ptprc, Irf7, Fbxo22, Plaa, Vamp1, Timm29, Polr3k, Ctss, Cyp4f6, Hmox2, Pcsk7, Mtor, Gria3, Bpnt1, Znrf1,
Plekha1, Slc28a2, Smim12, Sult1a1, Pfkfb2, Med6, Ncaph2, Nmrk2, Pcm1, Nos3, Cfd, Skic8, Crispld2, Gpd2, Pcsk6, Impa2, Nfyc, Rbck1, Bcl2l1, Cipc, Msh2, Mrpl24, Spr, Cxcr4, Ppp3r1,
Cpsf7, Mecr, Add3, Fhip2b, Blvra, Ccdc124, Srgn, Anp32a, Mapt, Timm10b, Dlg1, Fmo1, Stk39, Slc12a2, Hagh, Eif2b4, Nae1, Vps26a, Prmt7, Pc, Dnajb5, Tmem126b, Ptprr, Ubac2, Ap4s1,
Supv3l1, Frmd5, Dab2, Scfd2, Ppp5c, Wipf3, Entpd2, Pnn, Oxnad1, Mrps11, Acsl6, Fn3k, Sgk1, Atp9a, Ap3m1, Prkce, Gphn, Atg16l1, Casp2, Pdp2, Akr1c14, Aif1, Kif13a, Smc1a, Nrdc,
Cd44, Supt5h, Enpp2, Alad, Ubtf, Slc25a26, Boc, Casp1, Kdr, Speg, Ak2, Mllt10, Tf, Stx12, Arrb2, Xtbd1, Ddrgk1, Serinc5, Ednrb, Pf4, Slc37a4, Cnnm4, Vezf1, Mrpl44, Slc27a1,
Atp6v1b2, Txnrd2, Alas2, Ptgr3, Ythdc1, Arl6ip6, Ccl5, Dgka, Dus1l, Nxf1, Ccnd1, Safb, Tmem183a, Tspan8, Cds1, Ccndbp1, Kyat1, Dglucy, Cd1d1, Ca2, Imp3, RT1-Ba, Cmc2, Il1r1, Meox2,
Rab3ip, Eif2ak2, Abcb6, Ppp3ca, Ptgds, Ino80e, Cpt1a, Tbk1, Ylpm1, Anapc16, Serpine2, Pex2, Zfp386, Apbb1, Tgfbr3, Mtmr10, Hmgcs2

Genes annotated directly: confidence 1, Array; BodyMap | confidence 0, MIT (6):
- Nf1 (neurofibromin 1)
- Ckmt1 (creatine kinase, mitochondrial 1)
- Cdo1 (cysteine dioxygenase type 1)
- Dzip3 (DAZ interacting zinc finger protein 3)
- Apc (APC regulator of WNT signaling pathway)
- Plp1 (proteolipid protein 1)

Genes annotated directly: confidence 1, BodyMap | confidence 0, MIT (365):
2610008E11Rikl, A0A0G2K5H6_RAT, Aak1, Abca1, Acaca, Acsl4, Acvr2a, Adamts12, Adamtsl3, Adcy7, Adgre1, Ago2, Ago3, Ahi1, Alcam, Alg10, Alg6, Alkbh8, Alms1, Ankrd44, Aox1, Ap4e1, Arid2, Arrb1, Arsg,
Ascc3, Asxl2, Atg4c, Atm, Atp10d, Atp11c, Atp13a3, Atp8a1, Atp8b1, Atrnl1, Atxn1, Atxn3, Atxn7, Aurkb, Avl9, B3galt2, Bach1, Bbx, Bltp3b, Bmal1, Bmp2k, Brwd1, Btaf1, Btbd7, Btn2a2,
C1galt1, C2h4orf33, C4b, Casp8ap2, Cbl, Ccr5, Cdc14b, Cecr2, Cenpc, Cep170, Cep350, Cep85l, Cfap97, Chm, Clec4a3, Cnbd2, Cnn1, Cnot6l, Cntrl, Col4a3, Col6a6, Creb1, Crtc3, Cyb5r2, Cytip,
D3Z940_RAT, D3ZGY4_RAT, D4A7L5_RAT, D4ACK9_RAT, Dck, Dcun1d3, Dennd1b, Dennd4a, Dennd4c, Dhrs7l1, Dis3, Dnal1, Dock11, Dock2, Dock4, Dop1a, Dpy19l4, Dtx3l, Ebf2, Ecrg4, Edrf1, Ep300, Epha4, Ero1b, Esco1,
Evi2a, Eya4, F1LTD4_RAT, F1LTN8_RAT, F1LXX7_RAT, F1M556_RAT, Fam199x, Fam204a, Fndc3a, Frzb, Gabpb2, Gbp6, Gbp7, Gnb4, Gpatch2, Grcc10, Gtf2a1, Gucy1a2, H1f4, H3c1-2, H4f3, Hacd4, Heatr5a, Hecw2, Herc6,
Hlcs, Hmbox1, Hps3, Htt, Hycc2, Ifgga4l, Ifi44l, Ifih1, Igf1r, Igsf10, Ino80d, Inpp4b, Ints6l, Ipo11, Itga8, Itgax, Itgb8, Itpr2, Jmy, Kansl1l, Katnbl1, Kbtbd3, Kctd12b, Kif13b, Klhl11,
Klhl28, Kmt2a, Kpna5, Lcor, Lcorl, Lifr, LOC100360087, LOC100911841, LOC100912030, LOC102546572, LOC102547287, LOC102555377, LOC102555453-2, LOC108348302, LOC108349606, LOC680227, Lpp, Lrba, Lrig2, Lrrk2, M0R6I1_RAT, M0RAW9_RAT, M0RCJ6_RAT, M0RDP0_RAT, M6pr,
Manea, Map3k2, Mbd5, Mbtd1, Mcc, Me2, Med13, Mettl15, Mga, Mgat4a, Mier3, Mipol1, Mllt3, Mob1b, Mrpl36, Ms4a6bl1, Mtr, Mtrfr, Myo9a, Myoc, Naa16, Nbeal1, Nectin3, Nipa1, Nlrp1a,
Nnat, Noc3l, Notch2, Npat, Nr2c2, Nrip1, Nt5dc1, Nup160, Nup205, Odf2l, Osmr, Pak2, Pan3, Parp14, Pde5a, Pde7a, Pdxdc1, Peak1, Peli1, Phc3, Pi4k2b, Pibf1, Pign, Pik3c2a, Pikfyve,
Pkhd1l1, Plag1, Plekhm3, Plxna2, Plxna4, Ppm1e, Prf1, Prkdc, Psd3, Ptar1, Ptbp3, Ptpn4, Ptprj, Q7TQ77_RAT, Qki, R3hcc1l, Ralgapa2, Rapgef6, Rasa2, Rasal2, Rbm15, Rcor1, Rest, Retreg1, RGD1559575,
Rig1, Ripor2, Rn50_14_0846.1, Rnf138, Rnf213, Ro60, Rp1, Rpl17-ps16, Rpl37, Rsbn1, Rxfp1, Ryr3, S100pbp, Sapcd1, Sbk2, Scai, Sema5a, Senp7, Sesn3, Sgk3, Shprh, Skil, Slc16a10, Slc30a7, Slc4a4,
Slc4a7, Slc9a9, Slco5a1, Slf1, Slf2, Smcr8, Sntb2, Snx10, Soat1, Socs4, Sox6, Spaca6, Spp1, Spta1, Srr, Stard9, Stxbp4, Syt14, Taf5, Tasor, Tasor2, Tceal7, Tet1, Tet2, Tgfbr1,
Tlcd4, Tlr4, Tmem170b, Tmem87a, Togaram1, Tp53inp1, Traf6, Trdmt1, Trim2, Trim33, Trps1, Ttbk2, Ttll4, Ttll7, Txlng, Uba6, Ubr1, Uhmk1, Uprt, Usp31, Usp53, Vcpip1, Vps13a, Vps13c, Vps50,
Wdr44, Wrn, Xpo4, Xrn1, Yod1, Ythdc2, Zbtb11, Zbtb21, Zbtb41, Zbtb44, Zbtb6, Zc3h12c, Zc3h6, Zdhhc21, Zfp113, Zfp120, Zfp157, Zfp236, Zfp26, Zfp317, Zfp322a, Zfp397, Zfp407, Zfp507, Zfp518a,
Zfp606, Zfp654, Zfp664, Zfp729, Zfp748, Zfp77, Zfp770, Zfp799, Zfp800, Zfp874b, Zfp950, Zfp952, Zkscan1, Zyg11b, Zzef1

Genes annotated directly: confidence 2, BodyMap | confidence 1, MIT (326):
Aasdhppt, Abca8a, Acacb, Acp1, Actr10, Actr3, Adgrf5, Afg3l2, Akap6, Aldh9a1, Alpk2, Alpk3, Ano5, Anxa1, Arf4, Arhgap21, Arhgef12, Arl1, Arpp19, Asah1, Atad1, Atxn10, Bltp2, Bmpr2, Bnip3,
Bzw1, C17h6orf62-ps1, C1s, Cab39, Canx, Caprin1, Cast, Cbx3, Ccdc9b, Ccni, Cct2, Cct8, Cd164, Cd9, Cdadc1, Cdc50a, Cdh2, Cds2, Cdv3l1, Cfl2, Chd4, Chmp5, Ciao2a, Clk1, Clpx,
Cltc, Cops4, Cops5, Coq2, Corin, Cpd, Csnk1a1, Ctdsp2, Ctps1, Cul1, Cul4a, Cul5, D4A4W9_RAT, Dag1, Dbt, Dcaf8, Ddb1, Ddx3x, Dennd5a, Dip2c, Dkk3, Dmd, Dnaja1, Dpysl2, Dst,
Dstn, Ecpas, Eef1d, Efr3a, Eif1ax, Eif2s1, Eif3a, Eif3d, Eif3el1, Eif5, Emc2, Emcn, Enah, Eprs1, Erlec1, Esd, Etfrf1, Faf1, Fbln1, Fbxo32, Fbxo40, Fermt2, Flii, Fry, Fyco1,
Fyttd1, Gaa, Galnt1, Gbe1, Gbp1, Gda, Gnb1, Gng5, Gnl3l, Golph3, Gpr146, H4c14, Hbp1, Hbs1l, Hectd1, Hltf, Hnrnpf, Hspg2, Hyou1, Ifi27l2a, Igf2r, Il6st, Impdh2, Ipo5, Ipo7,
Iqgap1, Itga6, Ivns1abp, Jak1, Jam2, Kat2b, Klhl24, Kpna4, Krcc1, Ktn1, Lactb2, Lama2, Lama4, Lamb1, Lamp2, Ldaf1, Lims1, Lman1, LOC108351137, Lpin1, Lrpprc, Lrrc2, Lrrfip2, Luc7l2, Lyz2,
M0RDP8_RAT, Macf1, Map3k20, Marchf5, Mbnl1, Mbnl2, Mdm4, Mef2a, Mff, Mmut, Mrpl35, Mrpl48, Msi2, Msn, Msrb3, Nampt, Nbr1, Nckap1, Ndfip1, Nebl, Nid1, Nono, Nr3c1, Nrp1, Oat,
Oga, Pafah1b1, Pcdh7, Pcyt1a, Pde3a, Pdlim3, Pgm5, Picalm, Pkml1, Plbd1, Plec, Plin2, Pnpla8, Pnrc2, Polr2k, Ppm1k, Ppp1r14c, Ppp1r2, Ppp2r5c, Pptc7, Prelid3b, Prepl, Prpf8, Psmc6, Psmd6,
Ptcd3, Pten, Ptges3, Rab10, Rab11a, Rab18, Rab1b, Rab5b, Rab5if, Rad21, Rad23b, Raf1, Ranbp2, Rap1a, Rap1b, Rasgrp3, Rbis, Rbm20, Rbm24, Rcn1, Rdx, Rer1, Rheb, Rmdn1, Rnf14,
Rnf7, Rock2, Rpl22l1, Rpn2, Rps18l1, Ryk, S100a16, Sar1b, Saraf, Scarb2, Sec11c, Selenot, Septin2, Septin7, Serinc1, Serpinb6a, Sf3b1, Sh3bgrl, Sin3b, Slain2, Slc25a13, Slc25a34, Slc35f5, Slc38a2, Slc41a3,
Slc8a1, Slmap, Snapin, Son, Sorbs1, Spag9, Spcs1, Spryd7, Sptan1, Sptb, Srsf1, Srsf3, Sspn, Ssr3, Ssu72, Stard7, Stat1, Stat3, Sumo1, Sumo4, Tagln, Taok1, Tardbp, Tax1bp1, Tbx20,
Tceal8, Tceal9, Tcp1, Tead1, Tecrl, Tfpi, Timm21, Timp3, Tln1, Tm9sf3, Tma7, Tmed7, Tmem245, Tmem50b, Tmx2, Tmx4, Tp53i3, Trak2, Trim35, Trim55, Trip12, Tspan13, Ttc3, Txndc5, Uba3,
Ube2d2, Ube3a, Ubr2, Ubr3, Ufc1, Usp14, Usp24, Usp47, Usp9x, Vcl, Vldlr, Vopp1, Vps35, Wac, Wls, Wnk1, Xbp1, Xirp1, Xirp2, Yap1, Ypel5, Ywhab, Zcchc17, Zfand5, Zfp207,
Zfp91

Genes annotated directly: confidence 0, Array | confidence 1, BodyMap; MIT (146):
- Limk2 (LIM domain kinase 2)
- Gnao1 (G protein subunit alpha o1)
- Ube2q2 (ubiquitin conjugating enzyme E2 Q2)
- Clec10a (C-type lectin domain containing 10A)
- Kcnj3 (potassium inwardly-rectifying channel, subfamily J, member 3)
- Septin4 (septin 4)
- Exosc9 (exosome component 9)
- Rapgef4 (Rap guanine nucleotide exchange factor 4)
- Clcn3 (Cl-/H+ antiporter 3)
- Cntnap1 (contactin associated protein 1)
- Thbd (thrombomodulin)
- Cars2 (cysteinyl-tRNA synthetase 2, mitochondrial)
- Pcp4l1 (Purkinje cell protein 4-like 1)
- C1qc (complement C1q C chain)
- Cdc25b (cell division cycle 25B)
- Anxa3 (annexin A3)
- Nipal2 (NIPA-like domain containing 2)
- Fgfr1op2 (FGFR1 oncogene partner 2)
- Alkbh7 (Alkbh7 RNA demethylase)
- Prkd3 (protein kinase D3)
- Rasa1 (RAS p21 protein activator 1)
- Tjp2 (tight junction protein 2)
- Sgta (small glutamine rich tetratricopeptide repeat co-chaperone alpha)
- Nr0b2 (nuclear receptor subfamily 0, group B, member 2)
- Zeb1 (zinc finger E-box binding homeobox 1)
- Cenatac (centrosomal AT-AC splicing factor)
- Amigo1 (adhesion molecule with Ig like domain 1)
- Dpp4 (dipeptidylpeptidase 4)
- Afdn (afadin, adherens junction formation factor)
- Gclc (glutamate-cysteine ligase, catalytic subunit)
- Cfp (complement factor properdin)
- Ube2e3 (ubiquitin-conjugating enzyme E2E 3)
- Fxyd2 (FXYD domain-containing ion transport regulator 2)
- Mfng (MFNG O-fucosylpeptide 3-beta-N-acetylglucosaminyltransferase)
- Nubpl (NUBP iron-sulfur cluster assembly factor, mitochondrial)
- Amacr (alpha-methylacyl-CoA racemase)
- Rab3a (RAB3A, member RAS oncogene family)
- Neurl2 (neuralized E3 ubiquitin protein ligase 2)
- Ppig (peptidylprolyl isomerase G)
- Hmg20b (high mobility group 20 B)
- S1pr1 (sphingosine-1-phosphate receptor 1)
- Cd53 (Cd53 molecule)
- Fbxo21 (F-box protein 21)
- P2rx5 (purinergic receptor P2X 5)
- Shb (SH2 domain containing adaptor protein B)
- Max (MYC associated transcriptional regulator X)
- Abcc8 (ATP binding cassette subfamily C member 8)
- Map2k6 (mitogen-activated protein kinase kinase 6)
- Lgals9 (galectin 9)
- Tgfbr2 (transforming growth factor, beta receptor 2)
- Sardh (sarcosine dehydrogenase)
- Gk (glycerol kinase)
- Nr3c2 (nuclear receptor subfamily 3, group C, member 2)
- Uaca (uveal autoantigen with coiled-coil domains and ankyrin repeats)
- Kitlg (KIT ligand)
- Gatm (glycine amidinotransferase)
- Efna1 (ephrin A1)
- Arhgef7 (Rho guanine nucleotide exchange factor 7)
- Grk2 (G protein-coupled receptor kinase 2)
- Dapk2 (death-associated protein kinase 2)
- Oplah (5-oxoprolinase (ATP-hydrolysing))
- Apol3l1 (apolipoprotein L3 like 1)
- Socs2 (suppressor of cytokine signaling 2)
- Ints13 (integrator complex subunit 13)
- Pfkfb3 (6-phosphofructo-2-kinase/fructose-2,6-biphosphatase 3)
- Atp2b4 (ATPase plasma membrane Ca2+ transporting 4)
- Suox (sulfite oxidase)
- Tmem71 (transmembrane protein 71)
- Bcl2l2 (Bcl2-like 2)
- Iqgap2 (IQ motif containing GTPase activating protein 2)
- Actr2 (actin related protein 2)
- Mkrn2 (makorin, ring finger protein, 2)
- Tgoln2 (trans-golgi network protein 2)
- Abtb2 (ankyrin repeat and BTB domain containing 2)
- Cdc42bpb (CDC42 binding protein kinase beta)
- Celf2 (CUGBP, Elav-like family member 2)
- Stx7 (syntaxin 7)
- Urgcp (upregulator of cell proliferation)
- Rabggta (Rab geranylgeranyltransferase subunit alpha)
- Atf2 (activating transcription factor 2)
- Adar (adenosine deaminase, RNA-specific)
- Pank2 (pantothenate kinase 2)
- Tmod2 (tropomodulin 2)
- Prkch (protein kinase C, eta)
- Rfc1 (replication factor C subunit 1)
- Ahr (aryl hydrocarbon receptor)
- Usp19 (ubiquitin specific peptidase 19)
- Ampd3 (adenosine monophosphate deaminase 3)
- Ppat (phosphoribosyl pyrophosphate amidotransferase)
- Dcaf7 (DDB1 and CUL4 associated factor 7)
- Smarca4 (SWI/SNF related BAF chromatin remodeling complex subunit ATPase 4)
- Wbp4 (WW domain binding protein 4)
- Tef (TEF transcription factor, PAR bZIP family member)
- Lipe (lipase E, hormone sensitive type)
- Mtrf1l (mitochondrial translation release factor 1 like)
- Wasl (WASP like actin nucleation promoting factor)
- Slc20a2 (solute carrier family 20 member 2)
- Cep104 (centrosomal protein 104)
- Lsamp (limbic system-associated membrane protein)
- Vav2 (vav guanine nucleotide exchange factor 2)
- Slc25a23 (solute carrier family 25 member 23)
- Tmem120a (transmembrane protein 120A)
- Phkg1 (phosphorylase kinase catalytic subunit gamma 1)
- Cul2 (cullin 2)
- Mlh1 (mutL homolog 1)
- Rab4a (RAB4A, member RAS oncogene family)
- Kcnj5 (potassium inwardly-rectifying channel, subfamily J, member 5)
- Mapk1 (mitogen activated protein kinase 1)
- Tmem218 (transmembrane protein 218)
- Acadsb (acyl-CoA dehydrogenase, short/branched chain)
- Fez2 (fasciculation and elongation protein zeta 2)
- Exoc6 (exocyst complex component 6)
- Rbl2 (RB transcriptional corepressor like 2)
- Ptpn6 (protein tyrosine phosphatase, non-receptor type 6)
- Bbip1 (BBSome interacting protein 1)
- Ranbp3 (RAN binding protein 3)
- Gsr (glutathione-disulfide reductase)
- Clk3 (CDC-like kinase 3)
- Csf1r (colony stimulating factor 1 receptor)
- Gpt (glutamic--pyruvic transaminase)
- Man2a1 (mannosidase, alpha, class 2A, member 1)
- Vtn (vitronectin)
- Kcnh2 (potassium voltage-gated channel subfamily H member 2)
- Vwf (von Willebrand factor)
- Aggf1 (angiogenic factor with G patch and FHA domains 1)
- Slk (STE20-like kinase)
- Tmem255b (transmembrane protein 255B)
- Mpdz (multiple PDZ domain crumbs cell polarity complex component)
- Ssbp2 (single-stranded DNA binding protein 2)
- Lyn (LYN proto-oncogene, Src family tyrosine kinase)
- Pik3ip1 (phosphoinositide-3-kinase interacting protein 1)
- Bok (BCL2 family apoptosis regulator BOK)
- Zfp692 (zinc finger protein 692)
- Synpo (synaptopodin)
- Slfn2 (schlafen family member 2)
- Cwf19l2 (CWF19 like cell cycle control factor 2)
